# POU2F1 (POU class 2 homeobox 1)

Organism: Homo sapiens
Source: ChEA3 tissue library, adipose
Content: genes co-expressed with the factor in samples of this tissue

Co-expressed genes (300):
ATXN7, KAT6A, PATJ, TNRC6B, ELK4, MDM4, TNRC6C, PHC3, NHLRC2, HYCC2, TET2, TRIM33, ICA1L, LYST, UBN2, ZNF791, PRRC2C, HOOK3, ARHGEF12, FBXL20, PHIP, USF3, NFIB, PCDH9, PCM1,
STARD9, ZNF891, BAZ2B, XRN1, RICTOR, ARIH1, AGO3, ZBTB25, CEP43, KMT2C, NFIA, PIAS1, CFLAR, HLA-DQA1, RREB1, ZNF292, MPV17L, NIPBL, MAML2, ZEB2, CSPP1, ANKRD12, SLFN12L, ATRX, ZNF141,
WNK1, ATF7IP, LCOR, AKAP9, SMAD2, BRWD3, RNF152, KLRD1, SPECC1, BOD1L1, AFF1, UTRN, CAPS2, LPP, ZNF562, OTUD7B, CLASP2, GOLGB1, FILIP1, KCNC4, NSD3, KDM7A, MRTFB, RPS6KA5, ZNF431,
SMG1, BLTP1, DICER1, AAK1, MYCBP2, INO80D, CFAP69, ZNF264, ASH1L, KMT2A, GON4L, PER2, KANSL1, B4GALNT2, PPP1R9A, RUNX1T1, GAB1, SHPRH, ANKRD36B, KDM3B, ATP6V0A2, CLIP1, ZNF273, CHD9, TUT4,
NPIPB4, FIGN, BRD10, FRYL, SOX5, MMS22L, IREB2, DNM3, SMARCA2, ZBTB37, GATAD2B, ZC3H6, ENTPD1, THRB, DDHD1, RSKR, PLEKHA5, AVL9, NIN, ZNF506, SLTM, ARID1B, PHF3, ITSN2, BDP1,
RABGAP1L, ZNF621, KMT2E, ZNF280D, MED13L, LCLAT1, RPL32P3, AFG2A, TLK1, SSBP2, ZNF462, RUFY2, ATAD5, CNTLN, ARHGAP28, AKAP11, FOXP2, DRC8, BRWD1, CTDSPL2, DAAM1, ANKRD20A19P, TRDMT1, RBM28, N4BP2L2,
MGA, NFAT5, DIAPH2, ELF2, ZNF736, MYO9A, NCOA1, GSTO2, KIN, GK5, PLEKHA3, RP11-124L9.2, RP11-274B21.1, SYNE2, ZNF704, NFX1, PIK3C3, PXYLP1, SLC35A3, ZNF493, ZNF207, NHSL2, WDFY2, ZNF780A, ALPK1,
CTCFL, TRMT9B, YLPM1, FOXP1, ZBTB8A, ZBTB20, NR2C2, RAD54L2, RP11-437B10.1, KAT6B, AP002962.1, ZNF471, NRDE2, CCDC186, INSR, EPC1, EFHC1, LRIG2, TRIM38, NBPF19, TTC17, TTC7B, ASB3, WHAMMP2, NCBP3,
ZNF483, RALGAPA2, CHD6, ARID4A, BRAF, BICRAL, SECISBP2, VPS13C, BMPR2, MBD5, CSPG4P12, ZSCAN30, CEP126, KIF16B, SCAF11, CCDC30, CDKL5, SCAI, RBMS3, RSF1, DYNC2I1, GALR1, NPAT, RPRD2, ZNF662,
GPR83, NAALADL2, KANSL1L, VPS13A, RP11-147I3.1, PPP1R12B, SASH1, CRYBG3, TRIM56, FAM117B, DMD, THSD7A, TFDP2, ZFPM2, EXOC6B, SP1, MKLN1, ABI2, ENPP1, EBF1, SGK3, TPR, KAT7, HELZ, HIF3A,
DOCK4, GOLGA4, ABHD18, ODF2L, USP8, HERC1, GPR155, ALMS1, HDAC9, XRCC2, ERVW-1, ABCA6, HTN1, PDZD8, TRMT10B, CCDC169, DRC3, EFCAB13, HAUS3, RASAL2, KIF1B, CREBRF, TULP4, EP300, AP4S1,
CNOT6L, CNTRL, PIAS2, PHACTR4, FGF13, DGKH, MAST4, RP11-313J2.1, REL, MOB3B, AQR, ARHGAP26, NF1, ZNF347, RIF1, SPEN, PREX2, HIPK3, SRSF4, TRAPPC3L, LRRC74B, EFCAB6, SYNJ1, LATS1, ZNF7
